Disease: autosomal recessive intellectual developmental disorder 74
Species: Drosophila melanogaster
Database: Alliance of Genome Resources disease annotations
Description: An autosomal recessive intellectual developmental disorder that is characterized by intellectual impairment, macrocephaly, and dysmorphic features and that has material basis in homozygous mutation in the APC2 gene on chromosome 19p13.3 Epilepsy with eyelid myoclonus has also been reported.
Identifier: DOID:0081218
Synonyms: MRT74; SOTOS3; Sotos syndrome 3
Parent terms: is a autosomal recessive intellectual developmental disorder
Evidence codes: IEA electronic annotation

Associated genes (2):
- Apc (APC-like): implicated via orthology, IEA based on APC2 (Hsa)
- Apc2 (Adenomatous polyposis coli 2): implicated via orthology, IEA based on APC2 (Hsa)
